GO term: bone remodeling
Species: Homo sapiens
Database: Gene Ontology annotations
Description: The continuous turnover of bone matrix and mineral that involves first, an increase in resorption (osteoclastic activity) and later, reactive bone formation (osteoblastic activity). The process of bone remodeling takes place in the adult skeleton at discrete foci. The process ensures the mechanical integrity of the skeleton throughout life and plays an important role in calcium homeostasis. An imbalance in the regulation of bone resorption and bone formation results in many of the metabolic bone diseases, such as osteoporosis.
Identifier: GO:0046849
Synonyms: bone remodelling
Parent terms: is a tissue remodeling
Child terms with annotated genes: ossification involved in bone remodeling (2); bone resorption (17)
Aspect: biological process
Evidence codes: IBA biological aspect of ancestor; IEA electronic annotation; IMP mutant phenotype; ISS sequence or structural similarity

Genes annotated directly (5):
- NOTCH2 (notch receptor 2): involved in, IMP PMID:21378985; IMP PMID:21378989
- TRAF6 (TNF receptor associated factor 6): involved in, IEA
- EFNA2 (ephrin A2): involved in, ISS; IBA; IEA
- HTR1B (5-hydroxytryptamine receptor 1B): involved in, IEA
- SPP2 (secreted phosphoprotein 2): involved in, IEA

Genes annotated directly: involved in, ISS; IEA (4):
EPHA2 GJA1 LGR4 P3H4

Further genes annotated to more specific terms (18):
- ZNF675 (zinc finger protein 675)
- PTH (parathyroid hormone)
- RAB3D (RAB3D, member RAS oncogene family)
- SRC (SRC proto-oncogene, non-receptor tyrosine kinase)
- ADCY6 (adenylate cyclase 6)
- GNAS (GNAS complex locus)
- ACP5 (acid phosphatase 5, tartrate resistant)
- PTN (pleiotrophin)
- PTK2B (protein tyrosine kinase 2 beta)
- TPP1 (tripeptidyl peptidase 1)
- GPR55 (G protein-coupled receptor 55)
- GNAQ (G protein subunit alpha q)
- PRKACA (protein kinase cAMP-activated catalytic subunit alpha)
- GDF5 (growth differentiation factor 5)
- TNFSF11 (TNF superfamily member 11)
- IL7 (interleukin 7)
- RAC2 (Rac family small GTPase 2)
- PTH1R (parathyroid hormone 1 receptor)
